Organism: Homo sapiens
Source: Harmonizome dataset GO Biological Process Annotations 2025
Set type: biological process
Association: gene-biological process associations from curated gene annotations
Measurement: association by literature curation

Genes (96):
ACER1, ADAM9, ADCY1, ADCY8, ADD1, ADGRV1, AHCYL1, AKR1C3, ALOX15, ALOX5AP, ANXA11, AQP3, ASPH, BRAF, CALM1, CALM2, CALM3, CAMK2D, CAPN3, CASQ2, CASR, CAV1, CHP2, CLIC4, CPNE1,
CPNE2, CPNE3, CPNE4, CPNE5, CPNE6, CPNE7, CPNE8, CPNE9, CRHBP, D2HGDH, DPEP1, ECT2, FGA, FGB, FGG, GUCA1ANB-GUCA1A, HOMER1, HPCA, IQGAP1, ITPKA, ITPKB, ITPKC, ITPR3, KCNH1, KCNIP2,
KCNMA1, KCNMB1, KCNMB3, KCNMB4, LCE1D, LGMN, MCOLN1, MEF2A, MEF2C, MICU1, MICU2, MICU3, NEDD4, NEUROD2, NLGN1, NRXN1, PDCD6, PEDS1, PEF1, PLCG2, PPIF, PPP3CA, PRKAA1, PRKAA2, PRKD2,
RASA4, RASGRP2, RYR1, RYR2, RYR3, SCN5A, SEC31A, SLC25A12, SLC25A13, SLC25A24, SMPD1, STIM1, SYT1, THBS1, TNNT2, TRPC1, TRPC3, TRPM2, TRPV6, TTR, WNT5A

Set: response to calcium ion
Any process that results in a change in state or activity of a cell or an organism (in terms of movement, secretion, enzyme production, gene expression, etc.) as a result of a calcium ion stimulus. (Gene Ontology, GO_0051592)
Link: http://amigo.geneontology.org/amigo/term/GO:0051592
